renal sodium excretion
Homo sapiens, miEAA, miRPathDB GO Biological process mature

microRNAs (1):
- hsa-miR-130a-3p
